# OLIG3 (oligodendrocyte transcription factor 3)

Organism: Homo sapiens
Source: ChEA3 tissue library, liver
Content: genes co-expressed with the factor in samples of this tissue

Co-expressed genes (300):
FGF3, ALLC, PCP4, KCNJ10, RHBG, RP11-467L13.4, TRIB2, KRT74, CACNB4, RP1-159A19.3, RP11-40C6.2, LHX1, CSN2, BGLAP, RPL6P5, SNTG1, ASPSCR1, RPL39P3, RPS7, PHYHIPL, RP4-655L22.4, RP11-639F1.2, LDLRAD2, INSRR, ABCD1P2,
ALDH7A1P4, GFRA3, LA16C-360H6.2, RP11-160N1.11, AC090954.5, TEKT2, IGDCC3, TRH, RP1-52J10.9, AC125238.3, RPS4XP23, RP11-59O2.1, AF003529.2, RP3-437C15.1, PLD2, FATE1, NOTUM, HABP4, KCNJ9, NPFF, GSX1, RPL14P3, FREM1, CYP4F33P, RP5-1068H6.1,
RP11-397A15.4, RP1-203P18.1, HNRNPA3P3, MEX3A, XXBAC-B562F10.12, RPL27AP, PNMA3, TEX44, PLSCR5, HSPB1P1, FAM3B, ST8SIA3, ENPP3, HS6ST1, LRRC45, U82670.9, AL513523.1, AL513523.2, VWA5B2, LCE3A, RP11-96L14.8, OR13Z2P, CTC-512J14.1, GLUD2, SMOC2,
OR6B1, FGF20, ZSWIM5, MESTP4, KRTAP19-6, MYCN, PMF1, RPS3AP1, NPIPA2, GNG4, RHOBTB1, AC005251.3, ASCL2, AC016700.6, TRIM60P19, MACROH2A2, MSH5, TUBA5P, RPS4XP11, PKD2L1, RP11-357E16.1, NXPH3, AC097533.1, CH17-39B16.2, CHRND,
RP11-281O15.7, UGGT1, VN1R91P, SAMD7, HMGN2P15, MRPL40P1, RPL23AP6, TARBP1, DCDC2C, GPX5, RP11-746P2.3, DRC11, RPL35AP, IGFBPL1, ATP6V1G1P3, RPL3P4, APTX, CEMP1, SAPCD1, RP11-374M1.9, RP11-90D4.4, TMEM81, SP5, OSGEP, PRND,
AL109927.1, SOX13, RP11-583F2.6, CPA5, MTND1P28, AC017079.4, ZNRF3, BTBD10P2, LIX1, KPRP, RPL27A, VTI1BP3, GOLGA6L3P, HMHB1, AC083822.2, STRA6, FZD10, WNT16, SLC30A3, PRDX3P4, SMYD2, CD8B, SEZ6L, SAGE2P, CCNB1IP1,
RBMS1, RP13-685P2.7, CD300LG, RPL23AP67, RP11-407N8.4, DRD5, PELP1, RSPO4, GLRXP1, TMEM183A, SP6, SERBP1P3, RPL12P26, RP3-417G15.1, LGR5, FRRS1L, DKK1, RP11-175B9.3, CYCSP51, KRT43P, NPAS4, SCGB3A1, AC138028.1, RP11-599J14.2, RP11-569G9.7,
RP4-800M22.4, FOXS1, TIGD4, NT5C3B, APCDD1, ZNF232, IGLVIVOR22-1, UCN, PLCG1, PSMC1P5, MRPL9, AC093166.4, SH2D4A, RANP4, CTB-63M22.1, ZC3H18, METAP1D, TIMCC, COG4, RPS3AP44, CHIT1, QARS, RPL18AP3, AK4P4, CPA1,
KRTAP10-2, SSC4D, RP11-452N17.1, PYGO2, RPL9P29, SALL4P7, RPS15AP7, COX17P1, TCF7, ATP5PDP2, PABPN1, DEFA5, ANKRD23, TMEM18, KB-1027C11.4, RP11-463C14.1, GAPDHP22, RP11-255I10.1, HTR1D, IGHV3-30-2, MRPS18CP4, PLPPR5, AC008171.1, PRCC, TRBV21-1,
KCNU1, AC010677.5, GPIHBP1, DCAF12L2, RP11-88H1.1, RBP1, DNAJC12, KCNJ5, AC006335.2, RP13-650G11.1, SRARP, EVX1, RANGRF, RP11-649E7.8, RP11-68E19.1, ISCA1P3, RP11-153M7.1, RP11-846F4.10, AC010468.1, AC009133.23, FAAP20, AKAP8L, DLX1, SUB1P4, HS3ST4,
ARMCX7P, ACP1, RAC3, FANCG, CPNE9, REG3A, SLC16A11, HRC, THEM4, KRTAP10-4, AC006461.2, NSUN5P2, TRGVA, RP11-550C4.4, HAUS7, RP11-159D12.5, MSH5-SAPCD1, PPM1H, RP4-635E18.9, RP4-733B9.1, RPL34P27, YY1P1, MRPL30, KRT28, CCNO,
SSR2, TYSND1, NKAIN4, ADRA2C, VPS33A, MYH3, C1QTNF3, RP5-1174J21.2, RP1-180M12.1, MIIP, CTD-3074O7.11, WDR6, OR2C1, RP11-17G11.1, RP11-466C23.5, RPL35P4, RP11-377K22.2, ETV4, MRPS18CP6, XRCC6P3, SPDYA, AGER, B4GAT1, SAMD1, PTGDR2
